lateral spiriform nucleus
Mus musculus (genes given as human orthologs), Harmonizome dataset Allen Brain Atlas Adult Mouse Brain Tissue Gene Expression Profiles

Set type: tissue
Association: gene-tissue associations by differential expression of gene across tissues
Measurement: gene expression by in situ hybridization

High expression (660):
TTC27, POPDC2, GRIN2D, PCGF5, MYO1H, STAG2, NLRC5, PPM1N, RBPMS2, PAPSS2, PKIB, PAOX, TYW1, MGAT4C, DPEP2, KRTDAP, YWHAG, KIZ, NHLH2, FXYD3, PDE6C, OR52B4, UCHL3, GIMAP1-GIMAP5, CEP112,
GLI3, ICE2, ULK4, TDRD1, AMTN, OR2B11, SLC51B, NPR2, RFX6, RPSA, HMCN1, ODAD2, LEFTY2, HARBI1, SPP2, EIF2B3, GPR151, SLC39A11, RSPH3, ATP7B, PLA1A, VRK1, SERTAD3, TNFSF13, ZPLD1,
INSL6, TUBGCP5, CFAP157, RLN1, MRPL33, CLPP, CHRNA3, ZBBX, COL6A6, NR2C2, SPA17, GABPB1, IL4I1, MCTS1, USP53, PLA2G6, PTCRA, KIAA0040, ZNF23, ANKRD23, SLC25A42, ABCC4, TTC29, UPK3B, SLC24A1,
EBPL, PRKCQ, IKZF4, MEX3D, NECAB3, TAS2R41, RRAS, NPTX2, GAP43, DAND5, MAP10, SLC6A14, SPDEF, IFITM3, NPR1, ZSCAN26, RTCB, H2BC7, KCTD14, GPALPP1, DBX1, CR1L, PIRT, PATZ1, CFAP141,
CCDC187, PTPDC1, PPIL4, CHCHD1, DNM2, DRC9, OR10Q1, MRPL41, TTC16, GNAT2, GPBP1, COL15A1, KIDINS220, ARMCX1, GPR179, PAX3, MALL, RWDD3, PRDX6, TPH1, OR5AR1, EQTN, RTP1, WWP2, SPATA18,
MDH1B, IFT122, SACK1D, SERPINB12, SLC15A4, KLRB1, COLEC10, CGA, CBX7, TRIM10, TEKT1, EME1, KRT71, MSL3, NADK, OR6N1, EEF2KMT, CIB2, SYK, TTC36, KCTD8, KRT75, HGD, CHCHD4, SLC25A41,
PPP1R11, GDPD4, CFAP57, RGCC, STXBP4, SAXO6, SERPINF2, F2R, RASSF1, HPSE2, TMEM39B, AJUBA, CDHR4, DALRD3, KREMEN1, RBIS, DVL1, FAM167B, MS4A8, NFKB2, DLGAP5, SPACA9, TNC, DNAJB13, CNMD,
UGT2A2, PLCB2, POT1, GIGYF1, HSD17B6, GABPB2, SFT2D1, MARCHF11, GP1BB, REG1B, GID4, USP9X, FFAR2, MMP12, WFIKKN2, COG5, IDS, NT5C3A, CTNNA3, CDC7, ZNF384, ZNF692, ZNF628, NBAS, TNFRSF10A,
POFUT1, GNRHR, GJD3, TMTC4, EFHC1, TRAF3IP2, WRAP73, LBR, CHAT, TLE2, ALPI, NAALADL2, CA9, KNTC1, HTR4, ERP27, WWTR1, ZBTB4, C1QB, ZAP70, NECAP1, ADGRD1, ADRA2C, AKAP7, ADGRF5,
DNAH6, UBAP2, CACHD1, CYTH2, SYF2, AKAP14, DNAH12, OR2AG1, GMNC, LRRC3B, LEMD3, SQLE, CLPTM1, NOTCH4, CDA, DMAC2L, MROH6, CCDC180, AGO3, PRPF19, CD83, AXDND1, C8orf76, SSBP1, PRKX,
ACOX1, MIA, PLIN1, ENKUR, DDX24, KIF9, DYNC2H1, IFT43, CFI, AGXT2, YWHAQ, PCDH18, HEXIM2, TRMU, MPZL3, SNAP47, UGT3A1, PDIA4, SAMD3, ZNF800, ZNF354B, OBI1, RTP2, KCNG2, RWDD2A,
C4orf46, GABBR1, NWD2, KLHL34, ZMYM4, TMEM266, SYCE3, NR3C1, KMT2E, SLU7, LRCH2, USF1, C1S, PCDHGC4, DOP1A, ANKRD52, KCNH8, NPAS1, PDCD1LG2, KCNK15, GRM6, TPPP3, PCNX4, DNAI3, BYSL,
QPCTL, RNASE13, ZDHHC17, STPG4, CFAP97, RTL8B, DUSP23, TPGS2, IQUB, RPL13, NCAPD3, RHBDF1, SLITRK6, CYP21A2, CREBZF, GOT1L1, AMN1, SPACA7, MED12L, THAP4, HTR2C, EPHA1, TTLL6, COL16A1, POGLUT2,
TUBD1, NPRL3, FAM81B, COL11A2, SEMA3D, SNAPC5, WDR27, SPMAP1, CA3, SMYD3, RAC3, NR0B2, BBS9, ALDOB, PPIL6, TCF7L2, PHLPP1, TTLL3, UBQLNL, RCN2, HINT2, DNAH5, TNFRSF13C, WRN, ZDHHC18,
MAU2, CBLN2, DNAJC9, DNAJC4, CCL24, CCDC97, TM2D3, LY6G5B, SETX, REC114, MASTL, ELK4, PKD2L2, STK32B, DPP4, CCDC28A, ARRB2, TRPM1, OR4N5, ARID1B, KDM4D, ROBO1, SYNJ2BP, CNOT2, BCDIN3D,
CFAP43, GGNBP2, PLA2G4F, PM20D2, BBX, RASL11A, HK2, PDZD7, SUCO, GALNT14, ASL, BDH2, FGG, DTNA, FAM217B, CLPS, RDH10, FAM117B, PLEK, PCDHGB7, PRC1, ARL4A, LRATD2, DACT1, RSPH4A,
CMA1, CCT4, SERP1, SNX29, SIX5, INTS12, UVSSA, UGDH, MEIG1, TMEM67, RP1L1, GPR146, KLRD1, FZD7, LRRC46, PXYLP1, LHFPL2, STK33, DNAI4, NRIP2, ULBP1, TMEM126A, BTG4, ZFYVE16, LTAP1,
WDCP, IL17D, FEM1B, MMP8, GPR55, ZNF25, SV2A, ARID4B, ZNF780A, RPL30, EIF4E3, OSBPL9, ACSS1, RHPN1, PLOD1, TTLL9, TRIP11, CDH24, CCNL1, DNHD1, SLC38A10, ZNF91, PDXK, CHIT1, DOC2A,
IQCF1, GRAMD1A, SCAF11, ZCCHC18, LSG1, CUL1, FASTK, MORC3, AXIN2, LRFN5, TM4SF20, TBC1D25, PATE2, DYNLRB2, ZNF280D, GSX2, DNAJC6, MTRFR, CNPY4, INHBE, IFIT1, GK5, KDM2A, PYY, CHST7,
ATE1, IQCB1, TLK2, TUBGCP3, UAP1L1, RNF38, PTGFR, RPP25, CHD2, TARM1, CNTRL, PRPSAP2, HDGFL3, GSTCD, ZNF597, SUSD2, B3GNT1, PDIA2, ALG3, HACD4, SLC30A8, DCAF11, CFAP100, KLK14, TRIM8,
TEX9, COL5A3, MINDY1, WDR48, KXD1, VPS51, SDCCAG8, LOC102723903, WBP1, SSPOP, PCDHB5, WIF1, CAPN13, PTPN14, DGKZ, ELF1, PLPP2, LRRC18, CCNA1, DYNLRB1, CYB5D2, SMIM5, PFDN5, PRSS35, TULP3,
SAMD11, CHST10, CXorf66, PSME1, PBK, CCSER1, ZNF726, PNP, SLC25A34, PTBP1, SMNDC1, CHIA, CPXM1, IDUA, TBC1D16, ATAD3A, CLTRN, WNT5A, MYO3B, RNASEH2C, RPS17, SRSF3, PPP2R3A, MSX1, MARCHF1,
GRIP1, SLC10A2, HYOU1, NTSR2, DCTN4, GEMIN5, ZNF18, MTX2, YWHAE, COBLL1, KIF27, FHAD1, C9orf40, USP29, CDH20, SMCO1, HPRT1, MAB21L1, KLK12, TMEM216, PNMA8B, KCTD18, TM4SF1, SLC6A7, TMEM54,
RHBDL3, MBOAT7, CSPP1, TBKBP1, C1QTNF9B, TRO, SLC35E3, RFC1, SLC1A6, NKTR, ZNF605, KLHL22, FNDC8, AGBL3, BHLHE23, CFAP20DC, VWF, LMOD3, SAG, ZNF277, USH2A, ASB10, DEPDC5, EPHA8, PRPS1L1,
CEBPG, WDFY1, SLC30A1, OPRK1, GATA5, TNNI1, DCAF13, TLR9, SPEN, GON4L, C11orf65, MRM2, RAB21, DCTN1, CERS3, RNF114, LIN28B, FXR2, EBF1, SUFU, MPI, C22orf23, HIF3A, HAUS1, HIGD1C,
PRPF3, ODAD3, ANKDD1B, AGGF1, MRO, SDC2, HJV, TVP23B, PYGL, MAP3K6, PRR18, SLC35G2, AGBL5, CCDC89, SCRN1, FCGR2B, GKN1, PCDHA5, SERAC1, PGRMC2, PTH2R, ARMC3, HOATZ, SERPINA12, CACFD1,
TMEM107, NME5, LPAR5, CYC1, MMUT, ALDOC, CUBN, CST11, CTBP1, CASKIN1

Low expression (627):
PROCR, ATG10, CEP162, SYNRG, DEPP1, SYCN, ADH7, ZC3HC1, MAPKAP1, SCN11A, GDNF, NFU1, RUSC1, TMEM140, CYTH4, C5orf47, HTR3B, FHL2, NRAS, IAPP, STAT5B, THG1L, PIPOX, BRIX1, BBLN,
ZNF613, TMEM101, SHISAL2B, TXLNA, CIMAP2, KASH5, CD302, QPCT, KCNH3, TCAF2, GSTM5, CRISPLD2, CXCL16, PAFAH2, OR51D1, MAN2A2, SEPTIN1, HTRA1, ABCA8, PRKCI, C1orf146, FBXL9P, CCKBR, ATP6V0A4, KRT7,
SPTLC3, IL16, MYOM2, SLC25A30, PRRG2, FAM149B1, SDF2L1, NUAK1, F2, NLRC3, LCMT1, CRACR2A, IL7, GLIS1, PROZ, TRAPPC2L, AHSG, TRIM54, SH3BP1, RNF185, URB2, UGT2B10, SLITRK5, C8A, DUOXA1,
KCNQ4, RNF167, TMEM150B, S100A9, EZR, ZKSCAN8, ELOVL3, CBY3, OTULINL, GALK1, PLXND1, MAP3K1, SERTAD1, ROBO4, UNC119B, RNPEPL1, SIL1, TRDMT1, DIABLO, SPATA19, STX19, STKLD1, RNF139, ANKRD49, VCPIP1,
TIMD4, ZDHHC13, CCDC42, SLC38A7, FBLN5, TMEM143, PCDHAC1, TNN, RMND5B, XPA, IL17RD, ZNF672, ZNF202, KMT5C, COL14A1, EPX, ZNF580, DPP3, FOXA2, PPP1R9B, OR13G1, LRRC26, FAIM, S100A5, KPNA7,
TRH, CEP290, TSC22D2, ZFAT, TMC2, ZFP82, ABCC1, NAA30, PHTF1, PRR16, TXN, MED23, ABCF1, PFKFB4, ANGPTL2, TMEM9B, INTS7, SIAH3, NSUN5, OSBPL6, CDCP2, UBA7, RNASE4, NIBAN1, HSPA14,
RRP36, AGFG2, CREM, LOX, SPDL1, DVL2, EEFSEC, NR1I2, RFC3, ZDHHC3, TBX20, MYO1F, ARHGAP25, CXCR3, DSE, SLC16A14, CRABP2, OTOL1, DPYD, RGS14, TLR8, CCDC70, SOST, BTG3, OOSP2,
NABP2, MYRF, SCN4A, MDFIC, SFTPA1, TBCK, GDF2, ZNF426, SLC27A3, C1orf35, EPC2, COPB2, PKD2, NOAZFP, PDHB, BRMS1, SALL1, GTF2F2, MRGPRX3, CTF1, PFN4, TUT7, NFATC4, C8orf33, MEGF10,
CYP1A2, PDE11A, TUBA1B, ZG16, CREB3L3, INPP5D, PDCD11, ADAT1, STC1, MAP3K13, ADAMTS8, RBCK1, MCEE, ABCC8, PACRGL, ABCA6, CAND1, PROSER1, PRPH, MS4A6A, PFDN1, NAPA, KCNV1, NXNL2, SNRPB2,
DMRT3, TSPEAR, CHD1, NQO2, ACKR4, PTGIS, SH3TC2, SLC28A2, BOLL, RBAK, SLC43A1, DKKL1, SOFU1, ITGBL1, ZNF35, NUDT21, HOXC8, TLR5, TMCC3, ZMAT5, ST6GALNAC6, INHBC, FAM78A, BIK, TAS2R46,
CHRNA10, RAB3D, ZDHHC16, SERINC3, SPRY1, GPX6, CFAP298, RASSF7, ATP6V1B1, ETV3, SERPINE1, AMZ1, OLFML2B, PTBP3, DUS1L, P4HA2, TWF1, IFIT2, ATP6V1G3, IER5, TMPRSS11E, OBSCN, TLE6, ZNHIT1, PCDHB3,
RAB7B, PRPF8, ZXDC, CNTD1, PRRG4, IGF2BP2, CCNB1, RCOR1, GPN2, C1QTNF12, ZNF770, CLDN10, APLF, TRIM25, SATB2, DNAAF11, LOC152586, NAB2, TSLIG3A, FAM76B, AK9, CSNK2B, VSIG1, ADRA2A, MELK,
ALPL, FAT1, RUNDC1, MRPS12, MRPL52, NPHP4, CLIP4, CNDP2, FAM162A, ANKRD16, DLX1, CDYL, FEM1A, NELFE, GPR87, RPH3A, SACK1C, FOXD3, LRRK2, IGF2BP1, TEAD4, SLC10A7, DHX29, ARFIP1, MLEC,
CTH, NAA10, C2orf69, BAX, GSDMA, ACTB, NFYB, MAPRE1, FBXL21P, MOS, CCL13, PLA2G10, AMELY, ASPDH, KRT23, GGT6, HDDC2, PLA2G4B, MEI1, PODN, PTPN22, CASP8, FBP1, PYCR1, LRRC73,
RARRES1, SPTLC1, CENPN, CYTL1, ACTN4, TRPM8, ZHX2, ANKRD35, LSM4, GET3, KIF12, CPLX4, CCDC157, JMJD4, MARVELD3, PAN3, LAS1L, ACOT8, DMRT2, TFAP2A, INTS6L, PARP14, GALNT4, NIPA2, RPUSD1,
MYLK4, GDF9, MTF1, BAZ2A, MUC13, LEFTY1, PLAG1, SNRNP27, CYP4A11, TRPM5, LAMA3, SLCO4A1, TMEM218, OCEL1, TSGA10IP, ZNF654, VAMP7, ALOX5AP, SELENOO, IFNGR2, COL9A1, FETUB, SGCA, OPA3, MYL1,
ETAA1, MRC2, MTMR2, GPR174, RAB39A, PRR3, IL18BP, LYPLA2, GNAZ, MMS22L, CPA2, NFIA, FGF9, MSRB2, P3H1, EEA1, ZNF691, MEF2D, MRPL12, MYO5B, GTF3C4, PTPRT, TRIM71, JAK2, SHMT2,
SLCO5A1, SHB, CDC6, STK26, ANTXRL, PHF21A, TM6SF1, TMEM215, ACADS, MYO1C, GIN1, SKIDA1, PTPMT1, TENM4, CANT1, EEF1AKMT1, FAR2, DNAAF5, MTMR9, F9, ENTR1, NSMCE1, FGL2, IL20RA, CCN2,
POLR3GL, PTGES3, GNAT3, MGST2, TRIM47, HHIPL2, PHLDA2, ADRB2, RNMT, TPRG1L, CD177, ARHGAP21, CCL21, IGSF23, TBXA2R, DCAF15, POLD4, MFAP2, YAP1, NIPSNAP3A, MED30, ITIH4, AFP, OR5A1, PSMD10,
PTGIR, TSLIG3B, STBD1, POLR3A, ACTRT2, LPIN3, ANKRD33B, MMP19, IPMK, GYPC, CDK1, METTL6, LCOR, VPS37B, MBD5, LRCH4, SCAMP4, PCDHB14, ALPK2, ZNF217, S1PR4, NLRP4, PI15, APBA2, POM121L2,
FBXO8, ATP6V1D, COMMD3, DTX3L, PCF11, HS1BP3, USH1C, MOB1B, TMCO5A, CRHR2, NTMT1, CLDN6, VPS4A, HIBCH, PWP1, CSTPP1, METTL13, H2BC10, STYXL1, CDV3, LKAAEAR1, LIN54, RBPJL, RGS19, SHBG,
ANKRD29, SH3BP5, PLA2G2C, TMEM234, ACSS3, NCSTN, GAL3ST4, TCIM, LPAR2, ADORA2B, RIMBP2, FGFR1OP2, RHCG, OVCA2, LRRIQ1, TUSC2, TCEAL9, FBXO5, SH3TC1, NFASC, CD4, MTR, EIF3B, GEMIN6, PAK6,
GSTO1, TSTD1, DACH1, MOSPD1, MMP11, CENPI, RYK, CNTF, ATP12A, GCM1, BRD3, TRAPPC1, ANKRD22, AKR1C3, HDLBP, EMILIN2, ARC, ACTG2, ZCCHC8, RAB3A, HLA-A, ARMH3, CASP3, REPS2, RHBDD3,
POLD3, NMRK1, GTF2H2, POFUT4, BTK, ACE2, IQCC, SERINC4, HOXB5, TXNL4A, ENY2, DACH2, HSD3B2, RASGRP4, CST9L, PRKCZ, SLC35F6, CCDC198, ECM1, BOP1, TPK1, AGPS, TATDN1, CCDC59, TCF23,
TGM1, CAVIN2, POLR2B, AP4B1, ARHGEF18, PCDHB11, IL17A, PRSS12, CASP14, LACTB, MYH4, MUTYH, PAX8, CDC42EP1, ERCC3, LRRC8E, TMEM151B, ATP2A3, TXK, MADD, CD226, NIT1, HTRA3, MANBAL, MAML3,
ITPRIPL1, ZNF362
